# synaptic vesicle endosomal processing

Organism: Drosophila melanogaster
Source: Gene Ontology annotations
Aspect: biological process
Evidence codes: IDA direct assay; IMP mutant phenotype

The process in which synaptic vesicles fuse to the presynaptic endosome followed by sorting of synaptic vesicle components and budding of new synaptic vesicles.

Genes annotated directly (2):
- Rab35 (Rab35): involved in, IDA (occurs in neuromuscular junction) PMID:21458671; IMP (occurs in neuromuscular junction) PMID:21458671
- sky (skywalker): involved in, IDA (occurs in neuromuscular junction) PMID:21458671; IMP (occurs in neuromuscular junction) PMID:21458671

Further genes annotated to more specific terms (12):
- Blos1 (Biogenesis of lysosome-related organelles complex 1, subunit 1)
- Dap160 (Dynamin associated protein 160)
- Dysb (Dysbindin)
- EndoA (Endophilin A)
- fwe (flower)
- g (garnet)
- lap (like-AP180)
- Pldn (Pallidin)
- Rab5 (Rab5)
- shi (shibire)
- Synj (Synaptojanin)
- Syt1 (Synaptotagmin 1)

Identifier: GO:0099532
Synonyms: synaptic vesicle processing via endosome
Parent terms: is a endosomal transport
Child terms with annotated genes: synaptic vesicle to endosome fusion (1); synaptic vesicle recycling via endosome (12)
